GO term: establishment of endothelial barrier
Species: Xenopus tropicalis
Database: Gene Ontology annotations
Description: The establishment of a barrier between endothelial cell layers, such as those in the brain, lung or intestine, to exert specific and selective control over the passage of water and solutes, thus allowing formation and maintenance of compartments that differ in fluid and solute composition.
Identifier: GO:0061028
Parent terms: is a endothelial cell development
Child terms with annotated genes: establishment of endothelial intestinal barrier (4)
Aspect: biological process
Evidence codes: IBA biological aspect of ancestor

Genes annotated directly (1):
- ppp1r16b (protein phosphatase 1 regulatory subunit 16B): involved in, IBA

Further genes annotated to more specific terms (4):
tjp3, f11r, tjp1, tjp2
